GO term: calcium ion transport
Species: Xenopus laevis
Database: Gene Ontology annotations
Description: The directed movement of calcium (Ca) ions into, out of or within a cell, or between cells, by means of some agent such as a transporter or pore.
Identifier: GO:0006816
Synonyms: calcium transport
Parent terms: is a metal ion transport
Child terms with annotated genes: store-operated calcium entry (1); calcium ion transmembrane transport (44)
Aspect: biological process
Evidence codes: IEA electronic annotation

Genes annotated directly: acts upstream of or within, IEA (34):
atp2a1.S, atp2a2.S, atp2a3.L, atp2a3.S, atp2b1.S, atp2c1.L, atp2c1.S, atp2c2.L, atp2c2.S, cacng1.L, cacng1.S, cacng4.L, cacng4.S, cacng5.L, cacng6.L, cacng7.L, cacng7.S, cacng8.L, cacng8.S, cat1.L, itpr1.L, itpr1.S, ryr1.L, ryr3.L, slc8a1.L,
slc8a1.S, slc8a2.L, slc8a2.S, slc8a3.L, slc8a3.S, tmem165.L, tmem165.S, trpv5.L, trpv6.L

Further genes annotated to more specific terms (36):
fkbp1a.L cacna1b.S micu2.S cacna1s.S cacnb2.S atp2b2.L grin1.S trpc1.S slc24a2.L cacnb1.L smdt1.L trpc1.L micu3.L cacnb4.S cacnb3.L atp2b2.S XB5813854.L cacna1c.S cacnb1.S letm1.L grin2a.L micu1.S letm1.S atp2b4.S grin1.L
cacnb4.L cacnb2.L cacnb3.S smdt1.S trpc4.L trpc5.L atp2b3.S micu2.L trpc5.S orai1.S cacna1i.L
